occipital lateral line neuromast
Danio rerio, Alliance of Genome Resources curated wild-type expression

Neuromast that is part of the occipital lateral line. (Also see Anatomical Atlas entry for lateral line by T. Whitfield.)

Identifier: ZFA:0001025
Synonyms: neuromast occipital; neuromasts occipital
Parent terms: is a neuromast; part of occipital lateral line
Aspect: zebrafish anatomy

Genes expressed here (11):
- adka (adenosine kinase a): (Larval:Day 5, RNA in situ)
- atp2b1a (ATPase plasma membrane Ca2+ transporting 1a): (Larval:Day 5, RNA in situ)
- gmds (GDP-mannose 4,6-dehydratase): (Larval:Day 5, RNA in situ)
- hspa5 (heat shock protein family A (Hsp70) member 5): (Larval:Day 5, RNA in situ)
- ndrg3b (ndrg family member 3b): (Larval:Day 5, RNA in situ)
- pabpc1b (poly A binding protein, cytoplasmic 1 b): (Larval:Day 5, RNA in situ)
- s100t (S100 calcium binding protein T): (Larval:Day 5, RNA in situ)
- stat3 (signal transducer and activator of transcription 3 (acute-phase response factor)): (Larval:Day 5, RNA in situ)
- tmem184a (transmembrane protein 184a): (Larval:Day 5, RNA in situ)
- vgll4b (vestigial-like family member 4b): (Larval:Day 5, RNA in situ) PMID:29454044
- zfp36l1b (ZFP36 like 1 zinc finger CCCH-type b): (Larval:Day 5, RNA in situ)
